Organism: Homo sapiens
Source: Enrichr library GTEx Aging Signatures 2021
Set type: genes differentially expressed between older and younger samples
Resource: https://gtexportal.org/

Up-regulated or higher (250):
PI16, CYP26A1, PEBP4, AADAC, S100P, ADH4, COL10A1, HSD11B2, UNC5D, NEFL, MYOC, SMIM33, C8orf34, LOC105375166, ZDHHC22, PI3, OPCML, FOXN4, LGALS7B, CHRDL1, CRABP1, CTXN3, NRSN1, OR7E35P, HSD52,
PUDPP3, IGFBP6, GRID2, HEPACAM, LINC03040, GPM6A, LINC02345, CD207, GRM7, DCT, SFRP2, RORB, OPRPN, EYA4, ZNF534, IFITM5, RNVU1-19, SLC8A1-AS1, RPSAP72, SCGB2A2, UNC5B-AS1, C20orf203, PRG4, ANGPTL5, OPRK1,
SCNN1G, GAD2, NDST3, SLC26A4, PRSS21, FOXE1, LINC02783, DIO3, PCDH11X, TMEM244, SCGB3A1, FGFBP1, TNN, WDR49, FAM177B, HTN1, SEZ6L, RPS14P1, LOC105375903, FIGLA, SNCB, SLCO1A2, TRAT1, ROBO2, CRABP2,
MFAP4, ATP6V0A4, CYP2F1, PLA2G2A, TIFAB, SLC7A3, ATP12A, HBA2, SOAT2, TNMD, LINC02800, LINC01873, ITLN1, SLC6A13, S100A2, WDR86-AS1, TFF1, CCDC33, ITIH6, HBD, CCL18, TMEM213, GLP1R, CMA1, DPT,
HAS1, UPK1B, MIA, ISM2, CLEC4F, SYCP1, CIMIP2C, KIR3DL2, XIST, ZSCAN1, C14orf180, C6orf58, CAMP, PRB2, FOSB, SP9, RMST, HSD11B1-AS1, CIDEC, NPY2R, RPL23AP3, SCGN, HLA-DQA2, BCAN, POU3F4,
CFHR3, TEX26, SHISA3, OR10Y1P, BPIFB6, HBB, LOC654780, CDHR4, HMX1, SLITRK3, FOXJ1, AICDA, DSCAM-AS1, CHRNA4, RN7SKP161, CLDN11, LGR5, RFX6, KCNK5, LHFPL3-AS1, SLC26A9, TCL1A, SPSB4, CRHR1, PRR29-AS1,
RNVU1-4, C11orf16, DUXAP8, LEP, SERPINB11, IL6, HBA1, GACAT3, BCHE, CYP4F29P, CIDEA, RGS4, GUCY1B2, SLC7A10, CALML3, LINC02607, TFF2, PRR32, PCOLCE2, SLC24A5, PRSS12, MAS1L, OPALIN, TPPP3, LINC01805,
SYT8, STRA6, NLRP9, KIAA1210, GABRA3, CLEC3B, DKK4, LINC00491, CYP2W1, DUOXA1, GREM2, LOC102724428, SMCO1, IFNG, NTRK1, TP53AIP1, EREG, LMO3, B3GNT6, NKAIN3, TEX101, RETREG1-AS1, PLA2G3, SMR3A, SMIM32,
SFRP4, GABRR1, SNAP25, LMX1A, LINC01250, SMR3B, ALAS2, LINC01992, SCGB1D2, CD1A, SULT1C2, CYSLTR2, FNDC1, ACER1, CSF3, LRCOL1, RPL21P99, RNU4-2, AACSP1, SNCA-AS1, LINC00605, COL26A1, OR2L1P, PTGS2, NELL1,
REG4, RP1, MRGPRD, LUZP2, TEX35, BMP7, GABRB2, FIBCD1, CXCL14, LSMEM2, SLC4A1, ADCYAP1, MMP9, APELA, TTC39C-AS1, XXYLT1-AS2, RNU4ATAC, RPL32P1, SLC38A3, LRTM2, HAPLN1, FOS, LEPR, MTHFD2P1, ZBED2

Down-regulated or lower (250):
ACE2-DT ACTC1 ADAM29 AGBL1 ALB ALDOB ALOXE3 AMBN AMTN ANKRD1 ANKRD34B ANXA10 APCS APOA1 APOC3 APOH ASB5 ATP2B2 BFSP2-AS1 BTNL3 C10orf71 C10orf90 C3P1 C4BPA C5orf46
C6orf141 C8A C8B CABS1 CACNG4 CATSPERB CELA2B CELA3A CELA3B CHI3L1 CHRNA1 CIBAR2 CLCA1 CLDN3 CLLU1 CLLU1-AS1 CLPS CLPSL2 CMYA5 CPB1 CRP CSN3 CT83 CTAGE13P CTRB1
CTRB2 CWH43 DCD DDN DDX3Y DEFA5 DEFB4B DNASE2B DNMBP-AS1 DPEP1 DPP4 DPP4-DT EIF1AY EIF2AP4 EPS8L3 ESM1 F9 FABP1 FABP5P3 FAM3D-AS1 FCRL5 FEM1AP2 FER1L4 FGA FGB
FGG FGL1 FMO6P FTH1P10 FTH1P2 GC GCSIR GDF5 GKN1 GPAA1P1 HCRTR1 HJV HMGA2-AS1 HMGB4 HNF4A HORMAD2-AS1 HOXC13 HOXC13-AS HP HTR3A IGHV3OR16-17 INS KBTBD12 KCNS1 KDM5D
KIF12 KMT5AP2 KPNA7 KRT23 KRT38 KRTAP5-AS1 LIMS4 LINC00113 LINC00160 LINC00165 LINC00278 LINC00303 LINC00858 LINC00939 LINC01134 LINC01191 LINC01209 LINC01502 LINC01606 LINC01749 LINC01913 LINC02160 LINC02177 LINC02227 LINC02290
LINC02826 LINC02869 LINC02915 LIPF LOC105373958 LOC121725015 LOC441880 LOC646616 LUCAT1 LYPD1 MGAM MGAM2 MIXL1 MKRN7P MMP1 MMP12 MOXD2P MSLN MTCO1P53 MTCO3P22 MTND1P23 MTUS1-DT MUC17 MYBPC1 MYBPC2
MYBPH MYF6 MYH1 MYH6 MYOD1 MYPN NEB NHLRC4 NKX2-6 NLGN4Y NPIPB15 NRAP NWD2 NYAP2 ODAM OR7E36P PDHA1P1 PGA3 PGC PGK2 PHB1P5 PHGR1 PKD1L2 PLA2G1B PLD5
PNLIP PNLIPRP1 PNLIPRP2 PPP1R27 PRKY PROM1 PRSS1 PRSS2 PRSS41 PSG8 PSMC1P9 REG1A REG1B REG3A RFTN1P1 RNF126P1 RPL12P20 RPL13AP18 RPL21P53 RPL21P56 RPL21P69 RPL34P16 RPL7AP34 RPL7AP36 RPL7P50
RPS3AP49 RPS4Y1 RPSAP3 RPSAP45 RPSAP49 RPSAP52 SACS-AS1 SECTM1 SERPINA4 SH2D5 SLC22A31 SLC25A47 SLC34A2 SPIC SPINK1 SPP1 ST13P19 STRIT1 SYCN TBC1D3D TBL1Y TEDDM1 TENT5D TFAP2B THBS1
TMEM139 TMEM200C TMLHE-AS1 TMSB4Y TMT1B TNFRSF12A TOX4P1 TPRG1-AS1 TRIM54 TRPV6 TTTY14 TUBB3 TUSC8 TXLNGY UBTFL9 UCA1 ULBP1 UNC45B UROC1 USP9Y UTY ZFP57 ZFY ZFY-AS1 ZG16

Set: GTEx SalivaryGland 20-29 vs 60-69
